sublayer 6b of InsCx
Mus musculus, Enrichr library Allen Brain Atlas

Set type: genes expressed above or below the brain average in a brain structure
Resource: http://www.brain-map.org/

Up-regulated or higher (301):
4933427D14Rik, Abi2, Acap3, Aco1, Acsl1, Actc1, Actl6b, Actr10, Adgrl1, Adora2a, Afap1l1, Agpat4, Ak2, Akap6, Alas2, Amdhd1, Ankrd53, Apol6, Arap2, Arhgap25, Arid3b, Arl1, Arl5c, Asphd2, Atf6,
Atxn7l3b, B3galt1, B3galt2, Bbs1, Bcor, Blnk, Bmp3, Bnip3, Bpnt1, Bsnd, C11ORF97, C4ORF47, C7ORF62, C9ORF3, Cacnb4, Camk2g, Catsperb, Cbr3, Ccdc12, Ccdc159, Ccdc25, CCL13, CCL21, Ccn2, Ccnc,
Cdc42se1, Cdh18, Cdipt, Cebpd, Cenpb, Cep57, Cggbp1, Chaf1b, Chmp4c, Chrna5, Chsy3, Cib3, Clcn1, Cldnd1, Clec7a, Col12a1, Col19a1, Col4a1, Col6a1, Cops8, Cplx3, Cpped1, Cst8, Cwh43, Cxxc5,
Cyp17a1, D130043K22Rik, Dcaf17, Dimt1, Disc1, Dkk2, Dkk3, Dnmbp, Dock3, Dolpp1, Dpm1, Dpp9, Drd2, Dstyk, Dusp3, Dut, E2f8, Ece1, Ei24, Ephb6, Epn2, Eps15, Erh, Exoc8, Fancd2,
Far1, Fasn, Fbxl5, Fbxo9, Fcer2a, Fli1, Frat1, Frmd8, Fut9, Galnt14, Gfra2, Gkn1, Gng12, Gngt2, Gpd2, Grm3, Gtf2h5, H1f6, Hacd2, Hace1, Hddc3, Hgs, Hivep1, Hs3st2, Hspa1l,
Ide, Ier5, Igfbp4, Igsf21, Il10, Il17a, Il17ra, Il18r1, Inf2, Inppl1, Iqgap2, Irf5, Itga5, Itpa, Iws1, Kcnh7, Kcnj6, Kcnq5, Kcnt2, Kctd20, Kdm2a, Keap1, Khdrbs3, Klf9, Krt80,
Nrl, Lratd2, Lrfn2, Lrrc14b, Ly6e, Man1c1, Lpcat4, Mib1, Mllt3, Mmp17, Mphosph10, Mri1, Mrpl27, Mrpl4, Mrpl48, Mtpn, Myh4, Myl4, Myrip, Naa50, Ndfip2, Npdc1, Nphs1, Nptx1, Nsun7,
Oas1b, Or56a3, Otop1, Pacc1, Pak5, Pcdha12, Pdcd1, Pde7b, Pdlim5, Pigw, Pik3r1, Pik3r5, Pip4p2, Pip5k1a, Pir, Pirt, Plekha2, Plekhb1, Plekhm1, Plpp7, Plxna2, Pon3, Pou5f2, Ppfia3, Ppid,
Ppip5k2, Ppm1l, Ppp1ca, Ppp6r1, Prickle1, Prkar2b, Prpf4, Psma7, Psmb10, Psmc3, Ptf1a, Ptgs1, Ptpn7, Pxk, Pygl, Rapgef1, Rarb, Rbm18, Rell1, Rgs11, Rgs20, Rmnd1, Rnf24, Rnf8, Rock1,
Rock2, Ror2, Rps6ka5, Rxfp2, Satb2, Scg3, Scrg1, Sdk2, Septin14, Septin7, Serinc2, Serinc4, Serpina5, Sgtb, Skp2, Slc10a2, Slc13a5, Slc1a2, Slc24a2, Slc25a42, Slc29a2, Slc30a7, Slc35f4, Slc8a1, Slitrk5,
Smap1, Smpd1, Sox8, Spire1, Ssbp3, Sstr4, St3gal5, Stim2, Sugt1, Syt12, Taf1a, Tanc2, Tatdn3, Tbc1d24, Tbr1, Tbrg1, Tesmin, Tex28, Tfec, Ticam2, Tle1, Tle4, Tmbim4, Tmeff1, Tmem196,
Tmem88, Tmod1, Tnfrsf8, Tnfsf18, Tox3, Tpbg, Trim35, Trpm1, Tyw1, Ubxn6, UGT2B7, Upk3b, Vmp1, Vps26a, Wdr4, Wee1, Wnt10a, Wnt9a, Zc3h6, Zdhhc9, Zfp281, Zfp74, ZNF416, ZNF449, ZNF471,
Znhit2

Down-regulated or lower (300):
Abcc6, ACSM2A, Acss3, Actr5, Adgrv1, Agtrap, Akr1d1, Aldh9a1, Alox15, Amigo2, Amy2b, Ankk1, Ankrd6, Anxa2, Apool, Arid3a, Arpc2, Tat, Atg7, B3gnt8, Baiap2l1, Baiap3, Barx2, Bet1, Birc5,
Bpifa1, Btd, C10ORF62, C14ORF166, C16ORF62, C16ORF90, C17ORF50, C17ORF74, C1ORF52, C1ql2, C2, C22ORF23, C2cd4c, Cachd1, Capsl, Carmil3, Castor1, Ccne2, Ccrl2, Cd109, Cd74, Cd83, Cdc45, Cdc7, Cdkal1,
Ces5a, Cgnl1, Cgrrf1, Chad, Chpt1, Clptm1l, Col6a6, Cpt1a, Cpxcr1, Crygd, Ctf1, Ctnna3, Ctrc, Cyb5d1, Cyp2e1, D2hgdh, Dctd, Depdc7, Dmbt1, Dppa4, Dpyd, Drc10, Dusp2, Eddm3b, Eef1d,
Efcab7, Emg1, Emilin3, Eml3, Eno4, Epo, Erp27, Ets1, Fam170b, Fbxl4, Fcf1, Fgd5, Folr2, Ftcd, Gabra2, Gabrp, Gabrq, Garin5a, Gast, Gfus, Ghr, Gjb6, Gjd4, Gkap1, Glb1l3,
Glo1, Glp1r, Gnat1, Gpc3, Ngb, Hal, Hck, Heatr6, Hebp2, Hdc, Hectd3, Hibch, Hmgcs2, Hormad1, Hoxb6, Hpse2, Htr2c, Idh2, Il17rb, Il4, Impg1, Ino80d, Iqcf1, Isyna1, Itih3,
Jam2, Jph2, Junb, Kcnd3, Kcnj16, Kcp, Kctd15, KIAA1751, Klhdc8b, Klhl34, Krt84, Lcn12, Lctl, Ldoc1, Letmd1, LGALS9B, Lhx5, Limd1, Lipm, Lmx1b, LOC730159, Lsm3, Ly6g5b, Mageb16, Maged2,
Magel2, Masp2, Matn3, Mep1b, Mettl21a, Mlc1, Mmaa, Mmp7, Mmp9, Mrgpre, Msln, Mtfr1, N4bp2, Nek5, Notch2, Nr2e3, Nsun6, Nubp2, Nutf2, Or11h6, OR1I1, Or4c3, Or4n5, Orc3, Os9,
Ostc, Otop3, P2rx6, Pafah1b3, Palb2, Pappa, Pax9, Pcca, Pcdhb1, Pcp2, Pcsk4, Pde1c, Peg10, Phox2a, Pias3, Pik3ap1, Pilrb1, Pla2g10, Pla2g12a, Plcb3, Plcd1, Plg, Pnma3, Pon2, Ppih,
Prrx2, Prss42, Prune2, Ptcra, Ptger1, Ptpn13, Pth, Pts, Rab39a, Rag2, Rbpms2, Ret, Rfx3, Rgs1, Rhpn1, Rnaseh1, Rps12, Rps6ka6, Rsu1, Rtkn2, Scarb1, Selenov, Serpind1, Setdb2, Sft2d2,
Sh2d1b1, Sigmar1, Slc13a3, Slc17a6, Slc18a2, Slc1a6, Slc22a5, Slc24a4, Slc26a5, Slc2a4, Slc35d2, Slc39a12, Slc5a8, Slc61a1, Slc6a3, Slc7a13, Smpd2, Sntb1, Snx4, Sparc, Spef1, Spint2, Spo11, Srd5a3, Stat1,
Stat3, Stx18, SULT1C3, Sytl3, Taf13, Taok2, Tbc1d8b, Tespa1, Tfcp2, Tfpi, Timm50, Tlr1, Tmem106c, Tmem176a, Tmem236, Tmem45b, Tmigd1, Tmprss11f, Tmprss12, Tnn, Tshz2, Tspan8, Ttc4, Ttll6, Uaca,
Ubiad1, Ubl4a, Umod, Umodl1, Unc13c, Upk1b, Vat1l, Vav1, Vegfb, Vwa5a, Wdr72, Wwp2, Wwtr1, Yars2, Zbtb42, Zbtb49, Zc3hav1, Zdhhc3, Zfhx4, Zfp423, Zfp474, Zfp618, Zfp879, ZNF627, Zscan10
